regulation of protein localization to cell cortex
Dictyostelium discoideum, Gene Ontology annotations

Any process that modulates the frequency, rate or extent of protein localization to cell cortex.

Identifier: GO:1904776
Synonyms: regulation of protein localisation to cell cortex
Parent terms: is a regulation of protein localization to cell periphery
Regulates: regulates protein localization to cell cortex
Child terms with annotated genes: negative regulation of protein localization to cell cortex (3)
Aspect: biological process
Evidence codes: IGI genetic interaction; IMP mutant phenotype

Genes annotated directly (7):
- racE (Rho GTPase): involved in, IMP (has input dct) PMID:38405988
- gskA (GSK family protein kinase): involved in, IMP (has input gflB) PMID:27237792
- carA-2 (G-protein-coupled receptor): acts upstream of or within, IGI with carC (part of response to cAMP; has input DDB_G0287875) PMID:40934557
- carA-1 (G-protein-coupled receptor): acts upstream of or within, IGI with carC (part of response to cAMP; has input DDB_G0287875) PMID:40934557
- carC (G-protein-coupled receptor): acts upstream of or within, IGI with UniProtKB:P13773 (part of response to cAMP; has input DDB_G0287875) PMID:40934557
- regA (cAMP phosphodiesterase): acts upstream of or within, IMP (has input mhcA) PMID:10930471
- gpaB (G-protein subunit alpha 2): acts upstream of or within, IMP (part of response to cAMP; has input DDB_G0287875) PMID:40934557

Further genes annotated to more specific terms (3):
ctxA, ctxB, krsB
